# maintenance of epithelial cell apical/basal polarity (GO:0045199)

Organism: Danio rerio
Source: FishEnrichr library GO Biological Process 2018
Set type: genes annotated to a Gene Ontology biological process

Genes (10):
lin7c, lrrc40, lrrc59, lin7a, pals1a, rras, lin7b, prkci, epb41l5, pdzd11
